# rno-miR-199a-5p

Organism: Rattus norvegicus
Source: miRDB v6.0
Method: targets predicted by MirTarget, scored from 50 to 100; a score above 80 is most likely real

Predicted targets, score 80 to 90 (43):
- Tubg1 (tubulin, gamma 1)
- Zfp579 (zinc finger protein 579)
- Gcnt2 (glucosaminyl (N-acetyl) transferase 2)
- Cacna1b (calcium voltage-gated channel subunit alpha1 B)
- Slc17a6 (solute carrier family 17 member 6)
- Hspa12a (heat shock protein family A (Hsp70) member 12A)
- Large2 (LARGE xylosyl- and glucuronyltransferase 2)
- Gorasp1 (golgi reassembly stacking protein 1)
- Rad23b (RAD23 nucleotide excision repair protein B)
- Podxl (podocalyxin-like)
- Pik3cd (phosphatidylinositol-4,5-bisphosphate 3-kinase, catalytic subunit delta)
- Ltk (leukocyte receptor tyrosine kinase)
- Ikbkb (inhibitor of nuclear factor kappa B kinase subunit beta)
- Nfatc1 (nuclear factor of activated T-cells 1)
- Eif5a2 (eukaryotic translation initiation factor 5A2)
- Mmp1 (matrix metallopeptidase 1)
- Tlr11 (toll-like receptor 11)
- Tgfb2 (transforming growth factor, beta 2)
- Apbb1 (amyloid beta precursor protein binding family B member 1)
- Sos2 (SOS Ras/Rho guanine nucleotide exchange factor 2)
- Clcn3 (Cl-/H+ antiporter 3)
- Itga8 (integrin subunit alpha 8)
- Fam222b (family with sequence similarity 222, member B)
- Tst (thiosulfate sulfurtransferase)
- Slc43a2 (solute carrier family 43 member 2)
- Eif5b (eukaryotic translation initiation factor 5B)
- Cabp7 (calcium binding protein 7)
- Mc4r (melanocortin 4 receptor)
- Oscar (osteoclast associated Ig-like receptor)
- Sulf1 (sulfatase 1)
- Reep1 (receptor accessory protein 1)
- Ccdc39 (coiled-coil domain 39 molecular ruler complex subunit)
- Aftph (aftiphilin)
- Coq6 (coenzyme Q6 monooxygenase)
- Fmo4 (flavin containing dimethylaniline monoxygenase 4)
- Crebrf (CREB3 regulatory factor)
- Serpine1 (serpin family E member 1)
- Snapc5 (small nuclear RNA activating complex, polypeptide 5)
- Myo1c (myosin 1C)
- Srgap3 (SLIT-ROBO Rho GTPase activating protein 3)
- Sftpb (surfactant protein B)
- Dctn6 (dynactin subunit 6)
- Atp6v0c (ATPase H+ transporting V0 subunit C)

Predicted targets, score 90 to 100 (34):
Ralgapa1, Myrf, Naa40, Sun1, Ctsz, Hmcn1, Fzd6, Flrt3, Dnaaf5, Ece1, Gng5, Arhgap12, Bcam, Fzd4, Slc24a3, Txnl1, Zmpste24, Npas2, Ccnl1, Map3k11, Med12, Arhgap21, Nsf, Garre1, Clock,
Rassf3, Elovl2, Mab21l1, Hspa5, Marchf8, Tspan6, Cd27, Myef2, Ap1g1
